# mmu-miR-146a-5p

Organism: Mus musculus
Source: Enrichr library miRTarBase 2017
Set type: experimentally supported targets of a microRNA
Resource: http://mirtarbase.mbc.nctu.edu.tw/

Genes (33):
C8ORF44-SGK3, Camk2a, Camk2d, Cd93, Egr1, Gpr157, Hes1, Ifng, Il6, Irak1, Irak2, Map1b, Mbd4, Mllt3, Nanos2, Ndor1, Nell2, Nfkb1, Notch1, Pparg, Ppp3r2, Rc3h1, Relb, Rnf11, Rsad2,
Slc47a1, Stat1, Tgif1, Tnni1, Traf6, Vegfa, Wnt1, Wnt5a
